Infectious arthritis
Homo sapiens, Enrichr library Rare Diseases AutoRIF ARCHS4 Predictions

Set type: genes associated with a disease
Resource: https://amp.pharm.mssm.edu/geneshot/

Genes (200):
ACSL1, ADA2, ADAM8, ADGRE2, ADGRE5, ADORA2A, ALOX5, AMPD3, AOAH, AP5B1, APOBR, AQP9, ARAP1, ARHGAP27, ARHGAP30, ARHGAP4, ARHGAP45, ARRB2, BCL3, C3AR1, C5AR1, CASP5, CCR1, CCR5, CCRL2,
CD14, CD163, CD274, CD4, CD53, CD68, CEBPB, CLEC4E, CORO1A, CSF2RB, CSK, CTSS, CTSZ, CYBA, CYBB, CYTH1, CYTH4, DHX58, DOCK2, DOK3, EFHD2, EHBP1L1, EHD1, ELF4, ELL,
EMILIN2, EVI2B, FCER1G, FCGRT, FERMT3, FGR, FMNL1, GBP2, GMIP, GNAI2, GPR132, GPR84, GPSM3, GRAMD1A, GRK2, GRN, HCK, HCLS1, HELZ2, HK3, HLA-A, HLA-B, HLA-E, ICAM1, IFI30,
IFNGR2, IL10RA, IL17RA, IL1RN, IL6R, IRF1, IRF5, IRF7, ITGAM, ITGAX, LAPTM5, LCP1, LCP2, LGALS9, LILRA6, LILRB1, LILRB2, LILRB3, LILRB4, LITAF, LRRC25, LSP1, LYN, MAN2B1, MAPKAPK2,
MGAT1, MMP19, MOB3C, MPEG1, MSC, MX2, MYD88, MYO1F, MYO1G, MYO9B, NADK, NCF1, NCF1B, NCF1C, NCF2, NCF4, NCKAP1L, NFAM1, NFKB1, NFKB2, NFKBIE, NINJ1, NLRC5, NOD2, NPL,
OAS2, OASL, OGFR, OSCAR, PARP10, PARP12, PFKFB3, PIK3AP1, PIK3R5, PILRA, PIM3, PLAUR, PLCB2, PLEKHO1, PLEKHO2, PPM1M, PPP1R18, PRKCD, PSAP, PTAFR, PTPN6, RASSF5, RELB, RELT, RHOG,
RIN3, RNF19B, RPS6KA1, SBNO2, SECTM1, SH3BP1, SIGLEC1, SIGLEC9, SIRPA, SLAMF7, SLC15A3, SLC2A6, SLC43A2, SMAP2, SOCS3, SOD2, SPI1, SQOR, STAT5A, STAT6, STK40, STX11, STXBP2, TAP1, TBXAS1,
TCIRG1, TGFB1, THEMIS2, TICAM1, TLR2, TLR8, TMEM127, TNF, TNFAIP2, TNFAIP8, TNFRSF14, TNFRSF1B, TNIP1, TOM1, TRAF1, TRIM25, TYMP, TYROBP, UNC93B1, VASP, VAV1, VSIR, WAS, WIPF1, ZC3H12A
